Organism: Homo sapiens
Source: Harmonizome dataset NURSA Protein Complexes
Set type: protein complex
Association: protein-protein complex associations by identification of protein in complex recovered using IP-MS
Measurement: protein complex by immuno-precipitation followed by mass spectrometry

Genes (155):
CCAR2, TERF2, ARHGEF10, CSTF3, GBP6, NOTCH2, OSGEP, HSPA2, DYNC1H1, RPL37A, ZBTB33, TUBA3E, UGP2, ABR, CSTF1, BCAR1, TRIM21, LLGL1, RPS4X, PARD6B, PRDX2, ADGRB3, TUBB3, CENPF, PNISR,
CLTC, BCR, EEF1A1, GTF3C1, CLCF1, NDRG1, HSPA1A, HNRNPU, TUBA1C, YWHAE, RDX, RAB37, DNAJA1, HSPA6, DSP, NPM1, HSPA5, KCTD3, RUVBL1, DCD, YWHAZ, FAM120B, GAPDH, RARS1, PCBP1,
KLC4, TUBB7P, EZR, BIRC2, TANC2, SHROOM3, HSPA1L, HMCN2, SAR1A, HSP90AA1, DUOX2, PFKP, RPL14, EEF1A2, TUBB4B, TELO2, HSPB1, CEP170, CSTF2, TRIM3, ACTB, SNRNP200, UBA52, TUBB2A, MAP6,
IGFBP3, C1orf226, TERF2IP, PRKDC, TTI1, WNK2, SHKBP1, SH3PXD2A, NFYA, BTBD10, KNSTRN, EXOSC6, PRDX1, QARS, DPYSL2, DNM2, PRKCI, ARFGEF3, FLNA, TRA2A, GRXCR2, DLST, CYP2W1, TRAF2, CCDC88C,
MLH3, ACACA, ACTG2, ZSWIM9, TUBB6, BCAR3, TRIP13, SDSL, VIM, VARS1, C4A, EPRS1, WRNIP1, RPS8, CUL2, FLNB, ANKHD1-EIF4EBP3, HSPA1B, MEPCE, BRAP, PML, KCTD20, LMNA, CCM2, PRRC2C,
CSTF2T, LARS1, TUBB, GCN1, MTHFS, HNRNPM, NOS1AP, EML3, REEP3, SLC25A24, CAVIN1, DNAJC7, DDB1, GOLGA4, HSPA8, FASN, HTRA2, DDX19A, PYCR3, EXOSC10, MARS1, KIF5B, ACTG1, SPEF2, DLAT,
HSD17B4, ITGB1BP1, CAD, MYH9, SQSTM1

Gene set: BL6415 (BCR)
